positive regulation of killing of cells of another organism (GO:0051712)
Homo sapiens, miEAA, GO Annotations indirect mature

microRNAs (76):
hsa-miR-6780a-5p hsa-miR-8052 hsa-miR-203a-3p hsa-miR-6852-5p hsa-miR-26b-5p hsa-miR-498-5p hsa-miR-6799-5p hsa-miR-383-3p hsa-miR-30b-3p hsa-miR-3689c hsa-miR-4643 hsa-miR-365b-5p hsa-miR-15b-5p hsa-miR-3689b-3p hsa-miR-4728-5p hsa-miR-16-5p hsa-miR-29b-3p hsa-miR-30c-2-3p hsa-miR-3199 hsa-miR-4746-3p hsa-miR-3614-5p hsa-miR-23b-5p hsa-miR-99b-3p hsa-miR-365a-5p hsa-miR-4537
hsa-miR-4768-5p hsa-miR-409-3p hsa-miR-23a-5p hsa-miR-6788-5p hsa-miR-1976 hsa-miR-615-3p hsa-miR-1468-5p hsa-miR-149-3p hsa-miR-5190 hsa-miR-939-3p hsa-miR-642a-3p hsa-miR-6499-3p hsa-miR-331-3p hsa-miR-4740-3p hsa-miR-27a-3p hsa-miR-3182 hsa-miR-6747-3p hsa-miR-887-5p hsa-miR-6742-3p hsa-miR-1273h-5p hsa-miR-15a-5p hsa-miR-6727-3p hsa-miR-377-5p hsa-miR-4722-3p hsa-miR-7152-5p
hsa-miR-6833-3p hsa-miR-4279 hsa-miR-6779-5p hsa-miR-5693 hsa-miR-7977 hsa-miR-1343-3p hsa-miR-30c-1-3p hsa-miR-4284 hsa-miR-6809-3p hsa-miR-6086 hsa-miR-486-3p hsa-miR-7106-5p hsa-miR-4777-3p hsa-miR-6778-3p hsa-miR-24-3p hsa-miR-642b-3p hsa-miR-4766-5p hsa-miR-6785-5p hsa-miR-6883-5p hsa-miR-6783-3p hsa-miR-3689a-3p hsa-miR-532-5p hsa-miR-125a-5p hsa-miR-26a-5p hsa-miR-181a-5p
hsa-miR-3074-5p
